Organism: Gallus gallus
Source: miRDB v6.0
Method: targets predicted by MirTarget, scored from 50 to 100; a score above 80 is most likely real

Predicted targets, score 80 to 90 (2):
- TMEM165 (transmembrane protein 165)
- CSNK1D (casein kinase 1 delta)

Predicted targets, score 90 to 100 (1):
JMY

Transcript models since retired from RefSeq, score 80 or more (6):
XM_015286259, XM_015286260, XM_015286255, XM_015286256, XM_015286258, XM_015286257

microRNA: gga-miR-7471-5p
